SOX18 (SRY-box transcription factor 18)
Homo sapiens, DoRothEA, low-confidence levels D and E

Confidence scale: A (highest, curated) to E (lowest, predicted from motifs or co-expression)

Confidence E, positive mode of regulation (224):
A2M, ABHD17A, ABI3, ACVRL1, ADAM15, ADCY4, ADGRF5, ADGRG1, ADGRL4, ADISSP, ADPRH, ADRA2C, AFAP1L1, AIF1L, ANTKMT, AQP1, ARAP3, ARHGAP31, ARHGEF15, AVPR2, BAD, BCL6B, CARD10, CASKIN2, CAVIN1,
CAVIN3, CBFA2T3, CBX2, CCDC85A, CCDC85B, CCL23, CCM2L, CD300LG, CD320, CD34, CD93, CDC42EP2, CDC42EP5, CDH5, CHST2, CHST7, CLDN5, CLEC14A, CLEC3B, CLIC3, CMTM8, COX4I2, COXFA4L2, CPNE2, CRACDL,
CRIP2, CYB5R3, CYYR1, DHH, DIPK1B, DIPK2B, DOC2B, DUSP23, DUSP7, ECSCR, EFNB1, EGFL7, EHD2, ELFN1, ENG, EPHA2, EPHB4, ERG, ESAM, EVA1B, EXOC3L1, EXOC3L2, FAM110D, FAM171A1, FCN3,
FGD5, FLI1, FOXS1, FSCN1, FUT1, FXYD5, GAS2L1, GATA2, GIMAP1, GIMAP4, GIMAP6, GIMAP7, GIMAP8, GJA4, GJA5, GNG11, GPER1, GPIHBP1, GPR4, HECW2, HEG1, HES4, HEY1, HIC1, HSPA12B,
HYAL1, HYAL2, ICAM2, ID1, ID3, IFI27, IL27RA, JAG2, JUND, KANK3, KCTD15, KDR, KIF17, KIF26A, KLF2, LDB2, LFNG, LHX6, LIMS2, LMO2, LRRC32, LRRC4, LTK, LYL1, MALL,
MAP3K11, MAPK12, MEOX1, MFNG, MIER2, MMRN2, MSX1, MYO7B, NCBP2AS2, NES, NEURL1B, NHERF2, NOS3, NOTCH1, NOTCH3, NOTCH4, NOVA2, NPR1, NR2F2, NRARP, NRROS, OLFM1, ORAI1, PALM, PCDH1,
PCDH12, PCGF2, PDE2A, PDGFB, PECAM1, PHETA2, PIK3R3, PKN3, PLVAP, PLXND1, PODXL, PPFIA3, PPP1R14A, PTPRB, RAMP2, RAMP3, RASIP1, RFLNB, RGS3, RIPOR1, ROBO4, RRAS, S1PR1, SCARF1, SELP,
SEMA3F, SEMA3G, SEMA6B, SH2B3, SH2D3C, SHANK3, SHE, SIGIRR, SIPA1, SLC52A3, SLCO2A1, SMAD6, SNAI1, SNCG, SOX17, SOX7, SPAAR, SPNS2, SYDE1, TAF15, TAL1, TAMALIN, TBX2, TBXA2R, TCF15,
TDRD10, TEK, THBD, THSD1, TIE1, TINAGL1, TLNRD1, TMEM121, TMEM160, TMEM204, TMEM273, TMEM88, TNS2, TPGS1, TSPAN18, TSPAN7, TUSC1, USHBP1, VWA1, VWF, WNT6, ZBTB46, ZNF423, ZNF467
